Importins (IM)
Drosophila melanogaster, FlyBase gene groups

Identifier: FBgg0000703
Child terms with annotated genes: Beta importins (IMB) (12); Alpha importins (IMA) (4)

Beta importins (IMB) (12):
Fs(2)Ket, Tnpo, msk, cdm, CG8219, Cse1, Impbeta11, Karybeta3, Ipo9, Ranbp21, Tnpo-SR, emb

Alpha importins (IMA) (4):
Kap-alpha1, alphaKap4, Kap-alpha3, Pen
